# mammary gland involution

Organism: Sus scrofa
Source: Gene Ontology annotations
Aspect: biological process
Evidence codes: IEA electronic annotation

The tissue remodeling that removes differentiated mammary epithelia during weaning.

Genes annotated directly (2):
- NFKB1 (nuclear factor kappa B subunit 1): involved in, IEA
- ELF3 (E74 like ETS transcription factor 3): involved in, IEA

Identifier: GO:0060056
Parent terms: is a tissue remodeling; part of mammary gland morphogenesis
